MRPL3 (Homo sapiens): relations recorded in MSigDB transcription factor motif sets

MRPL3 has its expression controlled by ELK1; ETS1; GABPA; GABPB1; GABPB2; VSX1.